# succinate-CoA ligase complex

Organism: Xenopus tropicalis
Source: Gene Ontology annotations
Aspect: cellular component
Evidence codes: IBA biological aspect of ancestor

A heterodimeric enzyme complex, usually composed of an alpha and beta chain. Functions in the TCA cycle, hydrolyzing succinyl-CoA into succinate and CoA, thereby forming ATP or GTP.

Genes annotated directly (2):
- sucla2 (succinate-CoA ligase, ADP-forming, beta subunit): part of, IBA
- suclg2 (succinate-CoA ligase, GDP-forming, beta subunit): part of, IBA

Further genes annotated to more specific terms (1):
- suclg1 (succinate-CoA ligase, alpha subunit)

Identifier: GO:0042709
Parent terms: is a tricarboxylic acid cycle heteromeric enzyme complex
Child terms with annotated genes: succinate-CoA ligase complex (ADP-forming) (1); succinate-CoA ligase complex (GDP-forming) (2)
